# rachis narrow WBPhenotype:0001941

Organism: Caenorhabditis elegans
Source: WormEnrichr library RNAi Phenotypes WormBase 2018
Set type: genes associated with a phenotype

Genes (291):
abcf-1 act-1 act-3 act-5 algn-2 apb-1 arf-5 atad-3 atp-1 atp-3 bcas-2 bud-13 byn-1 C02F5.12 C05C8.7 C37C3.2 C47G2.3 C56A3.8 cap-1 cbp-1 ccf-1 ccm-3 cct-1 cct-2 cct-4
cct-5 cct-6 cct-8 cdc-25.1 cdk-1 chs-1 cmd-1 cmtr-1 cogc-4 col-131 copa-1 copb-1 copb-2 copg-1 copz-1 cpsf-1 csn-6 ctps-1 cyb-3 cyc-2.1 cyk-7 dars-1 dhc-1 dlc-1 E03H4.8
eef-1A.1 eef-1A.2 eftu-2 egg-3 egl-45 eif-1 eif-2Bdelta eif-2beta eif-2gamma eif-3.B eif-3.C eif-3.E eif-3.I erfa-1 erfa-3 exos-9 F01G10.9 F45G2.8 fasn-1 fdps-1 fib-1 gars-1 gld-1 glp-4 grl-10
hel-1 his-18 his-19 his-21 his-31 his-33 his-47 his-51 his-57 his-61 his-65 his-68 his-7 hmg-3 hrpr-1 hsp-1 hsp-4 ifet-1 iff-1 ifg-1 ints-4 inx-14 inx-8 inx-9 kars-1
kdp-1 kin-18 kin-19 lars-1 let-70 let-754 let-765 let-767 lpd-2 lpd-7 lpin-1 lsm-5 mdt-15 mog-5 mog-7 mrg-1 mrps-10 mup-4 ned-8 nhr-112 nmt-1 noca-1 nol-56 npp-10 npp-20
npp-7 nsf-1 ostb-1 paa-1 pab-1 pars-1 pas-3 pas-4 pas-5 pas-6 pat-10 pbs-1 pbs-2 pbs-3 pbs-4 pbs-5 pbs-6 pbs-7 pcf-11 pigb-1 plrg-1 pqn-80 prp-19 prp-38 prp-4
prp-8 rab-1 rab-5 ran-1 ran-2 rbx-1 rei-2 rga-3 rike-1 rnp-4 rnr-2 rpb-11 rpb-2 rpl-10a rpl-10L rpl-11.1 rpl-11.2 rpl-12 rpl-13 rpl-14 rpl-15 rpl-17 rpl-18 rpl-18A rpl-19
rpl-21 rpl-22 rpl-23 rpl-23A.2 rpl-24 rpl-26 rpl-3 rpl-30 rpl-31 rpl-35 rpl-36A rpl-39 rpl-4 rpl-5 rpl-6 rpl-7 rpl-7A rpl-8 rpl-9 rplp-0 rpn-1 rpn-2 rpn-3 rpn-6.1 rpn-7
rps-10 rps-11 rps-12 rps-13 rps-14 rps-15 rps-16 rps-17 rps-18 rps-19 rps-20 rps-21 rps-23 rps-24 rps-26 rps-27A rps-28 rps-3A rps-5 rps-6 rps-7 rps-8 rps-9 rpt-1 rpt-3
rpt-4 rpt-5 rrsr-1 sar-1 sec-12 sec-23 sftb-1 skp-1 sly-1 smgl-1 smk-1 snap-1 snap-29 snfc-5 snr-2 snr-4 snr-5 snr-6 snr-7 spk-1 sqst-5 syf-1 syf-3 syx-5 T01C3.11
T07A9.14 T09B9.1 T11G6.5 T26G10.1 tads-1 tba-1 tba-2 tba-4 tbg-1 teg-4 timm-23 tkr-3 tomm-40 trcs-1 trcs-2 ttr-14 uaf-2 uba-1 ubq-1 ubq-2 unc-32 utp-14 vha-10 vha-11 vha-12
vha-14 vha-17 vha-4 vha-9 vps-4 vtip-1 wee-1.3 Y48G8AL.7 Y51A2A.4 Y51H7C.41 Y54F10AR.1 Y57E12AL.6 Y73B3A.18 ykt-6 ZC434.4 zmp-2
